Disease: autosomal recessive limb-girdle muscular dystrophy type 2M
Species: Mus musculus
Database: Alliance of Genome Resources disease annotations
Description: An autosomal recessive limb-girdle muscular dystrophy that has material basis in homozygous or compound heterozygous mutation in the gene encoding fukutin (FKTN) on chromosome 9q31.
Identifier: DOID:0110296
Synonyms: autosomal recessive limb-girdle muscular dystrophy 13; LGMD2M; LGMDR13; limb-girdle muscular dystrophy-dystroglycanopathy, type C4; limb-girdle muscular dystrophy type 2M; MDDGC4
Parent terms: is a autosomal recessive limb-girdle muscular dystrophy
Evidence codes: IEA electronic annotation

Associated genes (1):
- Fktn (fukutin): implicated via orthology, IEA based on FKTN (Hsa)
